microRNA set: Bcs1l
Species: Mus musculus
Database: miEAA, miRTarBase mature

microRNAs (2):
- mmu-miR-3082-5p
- mmu-miR-665-3p
